Organism: Mus musculus
Source: miEAA, GO Annotations indirect mature

microRNAs (33):
mmu-miR-124-3p, mmu-miR-466m-3p, mmu-miR-466b-3p, mmu-miR-466p-5p, mmu-miR-1198-5p, mmu-miR-466o-3p, mmu-miR-466i-5p, mmu-miR-27a-3p, mmu-miR-466f-3p, mmu-let-7e-5p, mmu-miR-182-5p, mmu-miR-466e-3p, mmu-miR-3097-5p, mmu-miR-871-5p, mmu-miR-466a-5p, mmu-miR-466k, mmu-miR-467g, mmu-miR-203-3p, mmu-miR-466p-3p, mmu-miR-466l-5p, mmu-miR-1187, mmu-miR-511-3p, mmu-miR-669f-3p, mmu-miR-297b-3p, mmu-miR-425-5p,
mmu-miR-1b-5p, mmu-miR-669m-3p, mmu-miR-466n-3p, mmu-miR-466a-3p, mmu-miR-466e-5p, mmu-miR-466d-3p, mmu-miR-466c-3p, mmu-miR-466d-5p

microRNA set: lipopolysaccharide immune receptor activity (GO:0001875)
